# cyclothiazide

Organism: Homo sapiens
Source: DSigDB
Evidence: approved drug, PubChem bioassay activity

Targets (5):
- GRIA1 (glutamate ionotropic receptor AMPA type subunit 1): EC50 19.8 uM
- GRIA2 (glutamate ionotropic receptor AMPA type subunit 2): EC50 2.24 uM
- GRIA3 (glutamate ionotropic receptor AMPA type subunit 3): EC50 13.7 uM
- GRIA4 (glutamate ionotropic receptor AMPA type subunit 4): EC50 3.8 uM
- SLC12A3 (solute carrier family 12 member 3)
